agranulocytosis
Rattus norvegicus, Rat Genome Database disease ontology annotations

A leukopenia that is characterized by a severe lack of of granulocytes with a drop in granulocyte concentration below 200 cells/mm³ of blood.

Identifier: DOID:12987
Synonyms: agranulocytoses; granulocytopenia; granulocytopenic disorder; granulopenia
Parent terms: is a leukopenia
Child terms with annotated genes: immunodeficiency 59 (1); neutropenia (89); Acquired Agranulocytosis (26)
Evidence codes: ISO sequence orthology

Genes annotated directly (5):
- Csf2 (colony stimulating factor 2): ISO from CTD PMID:11732872
- Csf3 (colony stimulating factor 3): ISO from CTD PMID:15999287
- Il1b (interleukin 1 beta): treatment, ISO PMID:1331350
- Nqo2 (N-ribosyldihydronicotinamide:quinone dehydrogenase 2): ISO from CTD PMID:14617031; ISO PMID:14617031
- RT1-Bb (RT1 class II, locus Bb): ISO PMID:20868635

Further genes annotated to more specific terms (88):
Aars2, Abcb1a, Abcc2, Ace, Ap3b1, Arv1, C5, C5ar1, Ccl2, Cic, Clpb, Cpt2, Csf3r, Cxcr2, Cxcr4, Cyp2c79, Cyp3a9, Dbr1, Dpyd, Elane, Ercc1, Ercc2, Ercc6, F10, Fcgr2a,
Fcgr2b, Fcgr3a, Fcho1, G6pc3, Gata1, Gata6, Gfi1, Gstp1, Gstt1, Hax1, Hivep2, Hoxd13, Hyou1, Il1a, Il1rn, Itgam, Itpa, Jagn1, Mapk8ip3, Mbl2, Mdm2, Mki67, Mthfr, Nat2, Nfkb1,
Nudt15, Nup98, Pik3ca, Pip4k2b, Pold1, Ptafr, Rbsn, Rnf128, Rps14, Sash3, Sec61a1, Slc34a1, Slc35a2, Slco1b2, Smarcd2, Sod2, Srp54a, Srp68, Srpra, Stat2, Stat3, Tcirg1, Tek, Tert, Tnf,
Tnfrsf10b, Tonsl, Tp53, Tpmt, Tpp2, Ugt1a1, Usb1, Vma22, Vps13b, Vps45, Was, Wdr1, Xrcc4
